Malignant neoplasm of floor of mouth
Homo sapiens, DisGeNET, all sources

UMLS: C0153368
Class: Neoplastic Process

Score 0.1 to 0.3 (11):
ADH1B, HLA-DQB1, PIK3CA, PTEN, LAMC3, GPN1, CLPTM1L, TRIM5, FAM227B, NR2F2-AS1, CDKN2B-AS1
